Organism: Homo sapiens
Source: DSigDB
Evidence: Therapeutic Target Database

Inhibitor (5):
- PTGER3 (prostaglandin E receptor 3)
- PTGIR (prostaglandin I2 receptor)
- CYP3A4 (cytochrome P450 family 3 subfamily A member 4)
- PTGER2 (prostaglandin E receptor 2)
- PTGER4 (prostaglandin E receptor 4)

Antagonist (1):
- PTGER3 (prostaglandin E receptor 3)

Drug s (1):
- PTGER3 (prostaglandin E receptor 3)

Compound: DG-041
